regulation of linear element maturation
Nakaseomyces glabratus CBS 138, Gene Ontology annotations

Any process that modulates the rate, frequency or extent of linear element maturation.

Identifier: GO:0062123
Parent terms: is a regulation of chromosome organization; is a regulation of linear element assembly
Regulates: regulates linear element maturation
Aspect: biological process
Evidence codes: IEA electronic annotation

Genes annotated directly (1):
- CAGL0H07535g: acts upstream of or within, IEA
